# opioid abuse

Organism: Homo sapiens
Source: Alliance of Genome Resources disease annotations
Evidence codes: IAGP association of genotype and phenotype; IEA electronic annotation; IEP expression pattern

A substance abuse that involves the recurring use of opioid drugs despite negative consequences.

Associated genes (24):
- RGS4 (regulator of G protein signaling 4): marker via orthology, IEA based on Rgs4 (Rno)
- NPY2R (neuropeptide Y receptor Y2): implicated via orthology, IEA based on Npy2r (Rno)
- OPRK1 (opioid receptor kappa 1): implicated, IAGP PMID:37146669 | marker, IEP PMID:31710992
- PDYN (prodynorphin): marker via orthology, IEA based on Pdyn (Rno) | marker, IEP PMID:31710992
- NR3C2 (nuclear receptor subfamily 3 group C member 2): implicated, IAGP PMID:24766650
- GRIN2B (glutamate ionotropic receptor NMDA type subunit 2B): marker, IEP PMID:29766293
- GRIN1 (glutamate ionotropic receptor NMDA type subunit 1): marker, IEP PMID:29766293
- OPRM1 (opioid receptor mu 1): marker, IEP PMID:37660978 | implicated, IAGP PMID:37660978; IAGP PMID:37146669
- ANKK1 (ankyrin repeat and kinase domain containing 1): implicated, IAGP PMID:26138154
- RGS2 (regulator of G protein signaling 2): marker via orthology, IEA based on Rgs2 (Rno)
- GALR1 (galanin receptor 1): implicated, IAGP PMID:24766650
- FOSB (FosB proto-oncogene, AP-1 transcription factor subunit): marker via orthology, IEA based on Fosb (Rno)
- SLC1A2 (solute carrier family 1 member 2): implicated via orthology, IEA based on Slc1a2 (Rno)
- PNOC (prepronociceptin): marker via orthology, IEA based on Pnoc (Rno)
- CREB1 (cAMP responsive element binding protein 1): marker via orthology, IEA based on Creb1 (Rno)
- SLC7A11 (solute carrier family 7 member 11): marker via orthology, IEA based on Slc7a11 (Rno)
- NR3C1 (nuclear receptor subfamily 3 group C member 1): implicated via orthology, IEA based on Nr3c1 (Rno)
- GRIN2A (glutamate ionotropic receptor NMDA type subunit 2A): marker, IEP PMID:29766293
- CRHBP (corticotropin releasing hormone binding protein): implicated, IAGP PMID:24766650
- DRD4 (dopamine receptor D4): implicated, IAGP PMID:11054768
- OPRD1 (opioid receptor delta 1): implicated, IAGP PMID:37660978; IAGP PMID:24126707; IAGP PMID:37146669 | marker, IEP PMID:37660978
- RGS10 (regulator of G protein signaling 10): marker via orthology, IEA based on Rgs10 (Rno)
- NCAM1 (neural cell adhesion molecule 1): implicated via orthology, IEA based on Ncam1 (Rno)
- AVP (arginine vasopressin): implicated, IAGP PMID:24766650

Identifier: DOID:11206
Synonyms: opioid use disorder; OUD
Parent terms: is a substance abuse
